Organism: Mus musculus
Source: Gene Ontology annotations
Aspect: molecular function
Evidence codes: IBA biological aspect of ancestor; IEA electronic annotation; ISO sequence orthology; ISS sequence or structural similarity

Genes annotated directly (1):
- Apip (APAF1 interacting protein): enables, IEA; ISS; IBA; ISO

GO term: methylthioribulose 1-phosphate dehydratase activity
Catalysis of the reaction: S-methyl-5-thio-D-ribulose 1-phosphate = 5-(methylthio)-2,3-dioxopentyl phosphate + H2O.
Identifier: GO:0046570
Synonyms: 5-methylthioribulose-1-phosphate 4-dehydratase activity; methylthioribulose-1-phosphate dehydratase activity; S-methyl-5-thio-D-ribulose-1-phosphate hydro-lyase activity; S-methyl-5-thio-D-ribulose-1-phosphate hydro-lyase[5-(methylthio)-2,3-dioxopentyl-phosphate-forming]
Parent terms: is a hydro-lyase activity
